pseudobulbar signs
Homo sapiens, Harmonizome dataset HPO Gene-Disease Associations

Pseudobulbar signs result from injury to an upper motor neuron lesion to the corticobulbar pathways in the pyramidal tract. Patients have difficulty chewing, swallowing and demonstrate slurred speech (often initial presentation) as well as abnormal behavioral symptoms such as inappropriate emotional outbursts of uncontrolled laughter or weeping etc. (Human Phenotype Ontology, HP_0002200)

Link: http://compbio.charite.de/hpoweb/showterm?id=HP:0002200
Set type: phenotype
Association: gene-phenotype associations by mapping disease genes to disease phenotypes
Measurement: association by data aggregation

Genes (12):
- LMNB1 (lamin B1)
- SOD1 (superoxide dismutase 1)
- MBD5 (methyl-CpG binding domain protein 5)
- CYP27A1 (cytochrome P450 family 27 subfamily A member 1)
- ERLIN2 (ER lipid raft associated 2)
- NOTCH3 (notch receptor 3)
- SPG11 (SPG11 vesicle trafficking associated, spatacsin)
- ALS2 (alsin Rho guanine nucleotide exchange factor ALS2)
- SIGMAR1 (sigma receptor chaperone 1)
- AP4M1 (adaptor related protein complex 4 subunit mu 1)
- HTRA1 (HtrA serine peptidase 1)
- FUS (FUS DNA/RNA binding protein)
